Organism: Homo sapiens
Source: miEAA, miRWalk GO mature

microRNAs (48):
hsa-miR-24-3p, hsa-miR-455-3p, hsa-miR-320b, hsa-miR-337-3p, hsa-miR-197-3p, hsa-miR-454-3p, hsa-let-7a-5p, hsa-miR-29c-3p, hsa-miR-128-3p, hsa-miR-449b-5p, hsa-let-7c-5p, hsa-miR-149-5p, hsa-miR-155-5p, hsa-miR-99a-5p, hsa-miR-30a-5p, hsa-miR-22-3p, hsa-miR-615-3p, hsa-miR-221-3p, hsa-miR-183-5p, hsa-miR-92a-3p, hsa-miR-652-3p, hsa-miR-10b-5p, hsa-miR-9-5p, hsa-miR-142-3p, hsa-let-7b-5p,
hsa-miR-34a-5p, hsa-miR-1-3p, hsa-miR-93-3p, hsa-miR-1301-3p, hsa-miR-10a-5p, hsa-miR-671-5p, hsa-miR-222-3p, hsa-miR-449a, hsa-miR-92b-3p, hsa-miR-18a-3p, hsa-miR-181a-5p, hsa-let-7e-5p, hsa-miR-186-5p, hsa-miR-148b-3p, hsa-miR-145-5p, hsa-miR-484, hsa-miR-760, hsa-miR-320a-3p, hsa-miR-16-5p, hsa-miR-423-3p, hsa-miR-324-5p, hsa-miR-216b-5p, hsa-miR-26b-5p

microRNA set: GO0016580 sin3 complex
